Organism: Homo sapiens
Source: Probes & Drugs

Targets (4):
- MMP2 (matrix metallopeptidase 2): cellular pActivity 4.09
- CA9 (carbonic anhydrase 9): biochemical pActivity 5.16
- CA2 (carbonic anhydrase 2): biochemical pActivity 5.21
- CA1 (carbonic anhydrase 1): biochemical pActivity 4.99

Compound: PD179905
